Organism: Candida tropicalis MYA-3404
Source: Gene Ontology annotations
Aspect: molecular function
Evidence codes: IEA electronic annotation

Genes annotated directly (1):
- ILV1: enables, IEA

GO term: threonine deaminase activity
Catalysis of the reaction: L-threonine = 2-oxobutanoate + NH4.
Identifier: GO:0004794
Synonyms: L-threonine ammonia-lyase (2-oxobutanoate-forming); L-threonine ammonia-lyase activity; L-threonine deaminase activity; L-threonine dehydratase activity; threonine dehydrase activity
Parent terms: is a ammonia-lyase activity
